inclusion body myopathy with early-onset Paget disease of bone with or without frontotemporal dementia 3
Xenopus laevis, Alliance of Genome Resources disease annotations

An inclusion body myopathy with Paget disease of bone and frontotemporal dementia that has material basis in heterozygous mutation in the HNRNPA1 gene on chromosome 12q13.13.

Identifier: DOID:0111386
Synonyms: IBMPFD3; inclusion body myopathy with early-onset Paget disease with or without frontotemporal dementia 3; MSP3; multisystem proteinopathy 3
Parent terms: is a autosomal dominant disease; is a inclusion body myopathy with Paget disease of bone and frontotemporal dementia
Evidence codes: IEA electronic annotation

Associated genes (2):
- hnrnpa1.L (heterogeneous nuclear ribonucleoprotein A1 L homeolog): implicated via orthology, IEA based on HNRNPA1 (Hsa)
- hnrnpa1.S (heterogeneous nuclear ribonucleoprotein A1 S homeolog): implicated via orthology, IEA based on HNRNPA1 (Hsa)
